Disease: Glutaric Aciduria 2
Species: Rattus norvegicus
Database: Rat Genome Database disease ontology annotations
Identifier: DOID:9001253
Synonyms: Glutaric acidemia 2 A; GLUTARIC ACIDEMIA TYPE 2A
Parent terms: is a multiple acyl-CoA dehydrogenase deficiency; is a Glutaric Aciduria
Evidence codes: ISO sequence orthology

Genes annotated directly (1):
- Etfa (electron transfer flavoprotein subunit alpha): ISO from ClinVar PMID:12815589
